Gene group: Nedd8 proteins (NEDD8)
Species: Drosophila melanogaster
Database: FlyBase gene groups
Identifier: FBgg0001754
Parent terms: subgroup of Ubiquitin-like proteins (UBL)

Members (1):
- Nedd8 (Nedd8 ubiquitin like modifier)
